# regulation of protein phosphorylation

Organism: Candida dubliniensis CD36
Source: Gene Ontology annotations
Aspect: biological process
Evidence codes: IEA electronic annotation

Any process that modulates the frequency, rate or extent of addition of phosphate groups into an amino acid in a protein.

Genes annotated directly (1):
- BCY1 (cAMP-dependent protein kinase regulatory subunit): acts upstream of or within, IEA

Further genes annotated to more specific terms (10):
CCN1, CD36_64320, CD36_82730, CLG1, CLN3, PCL1, PCL2, PCL5, PCL7, TFB3

Identifier: GO:0001932
Synonyms: regulation of protein amino acid phosphorylation
Parent terms: is a regulation of protein modification process; is a regulation of phosphorylation
Regulates: regulates protein phosphorylation
Child terms with annotated genes: positive regulation of protein phosphorylation (1); regulation of protein kinase activity (10)
